Disease: diabetic angiopathy
Species: Rattus norvegicus
Database: Rat Genome Database disease ontology annotations
Description: A peripheral vascular disease that is characterized by narrowing of the arteries as a complication arising from chronic diabetes.
Identifier: DOID:11713
Synonyms: diabetic angiopathies; diabetic microangiopathies; Diabetic Microangiopathy; diabetic peripheral angiopathy; diabetic vascular complication; diabetic vascular complications
Parent terms: is a peripheral vascular disease; is a Diabetes Complications; is a type 2 diabetes mellitus
Child terms with annotated genes: diabetic retinopathy (171); Diabetic Foot (19)
Evidence codes: IDA direct assay; IEP expression pattern; IMP mutant phenotype; ISO sequence orthology

Genes annotated directly (49):
- Ace (angiotensin I converting enzyme): ISO from OMIM; ISO from ClinVar PMID:20093180
- Adcy3 (adenylate cyclase 3): ISO from CTD PMID:25381014
- Adcy8 (adenylate cyclase 8): ISO from CTD PMID:25381014
- Ager (advanced glycosylation end product-specific receptor): ISO from CTD PMID:20372816
- Alb (albumin): ISO from CTD PMID:19733855
- Ass1 (argininosuccinate synthase 1): ISO from CTD PMID:25033204
- Bdkrb1 (bradykinin receptor B1): IMP PMID:15878326
- Casp3 (caspase 3): ISO from CTD PMID:25381014
- Ccl2 (C-C motif chemokine ligand 2): treatment, IDA PMID:23154660
- Cd28 (Cd28 molecule): ISO PMID:15504310
- Cd40lg (CD40 ligand): ISO PMID:14963650
- Crem (cAMP responsive element modulator): ISO from CTD PMID:25381014
- Cxcl12 (C-X-C motif chemokine ligand 12): susceptibility, ISO PMID:16723689
- Epo (erythropoietin): ISO from ClinVar; ISO from OMIM
- F3 (coagulation factor III, tissue factor): ISO PMID:16371118; ISO PMID:9285207
- Fas (Fas cell surface death receptor): ISO PMID:15803113
- Faslg (Fas ligand): ISO PMID:15803113; ISO from CTD PMID:25381014
- Fn1 (fibronectin 1): IDA PMID:12716757
- Gch1 (GTP cyclohydrolase 1): ISO PMID:19515581
- Gp1ba (glycoprotein Ib platelet subunit alpha): ISO PMID:21411989
- Gpx1 (glutathione peroxidase 1): ISO PMID:16338763
- Gsr (glutathione-disulfide reductase): ISO PMID:16338763
- Hfe (homeostatic iron regulator): ISO from ClinVar PMID:11875012
- Hmox1 (heme oxygenase 1): ISO from CTD PMID:16959961
- Hp (haptoglobin): ISO from CTD PMID:16597321
- Icam1 (intercellular adhesion molecule 1): IDA PMID:18796303; ISO PMID:18093596
- Igfbp1 (insulin-like growth factor binding protein 1): ISO PMID:16306374
- Il1rn (interleukin 1 receptor antagonist): ISO from OMIM
- Itgam (integrin subunit alpha M): ISO PMID:18496641
- Mmp14 (matrix metallopeptidase 14): ISO PMID:12477149
- Mthfr (methylenetetrahydrofolate reductase): ISO from CTD PMID:16681562
- Nos2 (nitric oxide synthase 2): IEP PMID:19241604; IMP PMID:19587355
- Nos3 (nitric oxide synthase 3): IEP PMID:19241604; ISO from CTD PMID:12124201 | treatment, IEP PMID:29329611
- Pecam1 (platelet and endothelial cell adhesion molecule 1): ISO PMID:10329590
- Plat (plasminogen activator, tissue type): ISO PMID:18945481
- Pon1 (paraoxonase 1): ISO PMID:17949258
- Ptk2b (protein tyrosine kinase 2 beta): treatment, IDA PMID:21926342
- Rbp4 (retinol binding protein 4): disease progression, ISO PMID:33294897
- Rela (RELA proto-oncogene, NF-kB subunit): ISO from CTD PMID:25381014
- RT1-Db1 (RT1 class II, locus Db1): susceptibility, ISO PMID:23376458
- Serpine1 (serpin family E member 1): susceptibility, ISO PMID:9844142
- Serpinf1 (serpin family F member 1): ISO from CTD PMID:25381014
- Sod1 (superoxide dismutase 1): ISO PMID:16338763
- Sod2 (superoxide dismutase 2): ISO from OMIM; ISO from ClinVar PMID:10425186
- Sparc (secreted protein acidic and cysteine rich): IEP PMID:10625572
- Thbs1 (thrombospondin 1): ISO from CTD PMID:25381014
- Thbs2 (thrombospondin 2): ISO from CTD PMID:25381014
- Tnf (tumor necrosis factor): susceptibility, ISO PMID:18575614
- Vegfa (vascular endothelial growth factor A): IEP PMID:19241604; ISO from OMIM; ISO from ClinVar PMID:25741868

Further genes annotated to more specific terms (157):
Gapdh, Eng, Sgf29, Il1b, Ace2, Apoa4, Il18, Gh1, Mir17, Cd59b, Wfs1, Mir23a, Gad2, Xrcc1, Egfr, Pdgfb, Cyba, Nfe2l2, Lta, Cfb, Slit2, Ccr5, Ptx3, Ep300, Mir126b,
Pgf, Gja1, Jag1, Igf1, Akr1b1, Mir29a, Calu, Kcnj10, Apoc3, Apoh, Ang, Srsf6, Mir320a, Ggt1, Il6, Dll4, Notch1, Il15, Pdgfrb, Cfh, Cldn1, Ptpn1, Agt, Nos1, Map3k8,
Hey2, Clu, Lrrc32, Eln, Nutf2, F13a1, Ccl5, Il6r, Glo1, Itga2, Itgb3, Col5a2, Ins2, Plk4, Fgf2, Igf1r, Hspa1a, Ccn2, Vdr, Coro1c, Il10, Flt1, A2m, Col6a3, Pparg,
Vwf, Vps26a, Ngf, Elovl4, Npr3, Bcor, Mmp9, Pten, Vtn, H19, Aqp4, Hgf, Mesp1, Apob, Adm, Itga4, Acp1, Adrb3, Stra6, Atg7, Pf4, Nr3c1, Tgfbr2, Insr, RT1-Bb,
Bdnf, Cald1, Becn1, Serpina4, Gstm1, Akt1, Mir499a, Mmp2, Ocln, Cdkal1, Aoc3, Mysm1, Kdm1a, Gstt1, Mir93, Mir210, Casp9, Mir423, Mbl2, Sirt1, Hras, Nppa, Il1a, Adipoq, Sod3,
Keap1, Tlr4, Pik3cg, Ccn1, Timm44, Crp, Retn, Angpt1, Glul, Cat, Robo1, Angpt2, Edn1, Hes1, Nrp1, RT1-CE13, Vcam1, Uts2, Gc, Fuca1, Enpp2, Mfn2, Hspa1b, Agtr1a, Hif1a,
F7, Apoe, Cxcl10, Mir21, Cd34, Ppargc1a, Ireb2
